GO term: adult locomotory behavior
Species: Macaca mulatta
Database: Gene Ontology annotations
Description: Locomotory behavior in a fully developed and mature organism.
Identifier: GO:0008344
Synonyms: adult locomotory behaviour
Parent terms: is a locomotory behavior; is a adult behavior
Child terms with annotated genes: adult walking behavior (1)
Aspect: biological process
Evidence codes: IBA biological aspect of ancestor; IEA electronic annotation

Genes annotated directly (1):
- BTBD9 (BTB domain containing 9): involved in, IBA; IEA

Genes annotated directly: involved in, IEA (8):
- SEZ6 (seizure related 6 homolog)
- PUM1 (pumilio RNA binding family member 1)
- EN1 (engrailed homeobox 1)
- INPP5F (inositol polyphosphate-5-phosphatase F)
- SEZ6L2 (seizure related 6 homolog like 2)
- PAFAH1B1 (platelet activating factor acetylhydrolase 1b regulatory subunit 1)
- TUBA4A (tubulin alpha 4a)
- SEZ6L (seizure related 6 homolog like)

Further genes annotated to more specific terms (1):
- ARRB2 (arrestin beta 2)
